Organism: Bos taurus
Source: Gene Ontology annotations
Aspect: biological process
Evidence codes: IEA electronic annotation; ISS sequence or structural similarity

Genes annotated directly (5):
- ABHD8 (abhydrolase domain containing 8): involved in, ISS; IEA
- CPTP (ceramide-1-phosphate transfer protein): involved in, IEA; ISS
- CSNK1A1 (casein kinase 1 alpha 1): involved in, ISS
- FAM120A (family with sequence similarity 120 member A): involved in, IEA; ISS
- FBXL2 (F-box and leucine rich repeat protein 2): involved in, ISS; IEA

Genes annotated directly: involved in, IEA (6):
TRIM65, TREM2, ZDHHC12, NLRC3, ZNFX1, ABHD17A

GO term: negative regulation of NLRP3 inflammasome complex assembly
Any process that stops, prevents or reduces the frequency, rate or extent of NLRP3 inflammasome complex assembly.
Identifier: GO:1900226
Synonyms: down regulation of NALP3 inflammasome complex assembly; down regulation of NLRP3 inflammasome complex assembly; down-regulation of NALP3 inflammasome complex assembly; down-regulation of NLRP3 inflammasome complex assembly; downregulation of NALP3 inflammasome complex assembly; downregulation of NLRP3 inflammasome complex assembly
Parent terms: is a negative regulation of protein-containing complex assembly; is a regulation of NLRP3 inflammasome complex assembly; part of negative regulation of inflammasome-mediated signaling pathway
Regulates: negatively regulates NLRP3 inflammasome complex assembly
